# Dravet syndrome

Organism: Drosophila melanogaster
Source: Alliance of Genome Resources disease annotations
Evidence codes: IEA electronic annotation

A developmental and epileptic encephalopathy characterized by onset of seizures that are usually refractory to treatment in the first year of life after normal early development and impaired psychomoter development starting around the second year of life that has material basis in heterozygous mutation in the SCN1A gene on chromosome 2q24.

Associated genes (2):
- cac (cacophony): implicated via orthology, IEA based on cacna1aa (Dre)
- para (paralytic): implicated, CEA (para<R-C>) PMID:34475263; CEA (para<DS.S1231R>) PMID:24805083; CEA (para<DS.S1231R>) PMID:32054635; 3 more | implicated via orthology, IEA based on SCN1A (Hsa), Scn1a (Mmu), scn1laa (Dre), scn1lab (Dre)

Identifier: DOID:0080422
Synonyms: DEE6; DEE6A; developmental and epileptic encephalopathy 6; developmental and epileptic encephalopathy 6A; Dravet syndromes; early infantile epileptic encephalopathy 6
Parent terms: is a infancy electroclinical syndrome; is a early infantile epileptic encephalopathy; is a autosomal dominant disease; is a developmental and epileptic encephalopathy; is a Myoclonic Epilepsies
